Gene list: Indican
Species: Homo sapiens
Database: Harmonizome dataset CTD Gene-Chemical Interactions
Description: An exopolysaccharide that has formula C14H17NO6. (Chemical Entities of Biological Interest Ontology, CHEBI_16700)
Link: http://ctdbase.org/detail.go?type=chem&acc=D007200
Set type: chemical
Association: gene-chemical associations by manual literature curation
Measurement: association by literature curation

Genes (7):
- AHR (aryl hydrocarbon receptor)
- CASP3 (caspase 3)
- CCL2 (C-C motif chemokine ligand 2)
- ICAM1 (intercellular adhesion molecule 1)
- SRC (SRC proto-oncogene, non-receptor tyrosine kinase)
- STAT3 (signal transducer and activator of transcription 3)
- VCAM1 (vascular cell adhesion molecule 1)
